# CORO7

Organism: Homo sapiens
Source: miEAA, miRTarBase mature

microRNAs (38):
hsa-miR-140-3p, hsa-miR-1909-3p, hsa-miR-203b-3p, hsa-miR-3151-3p, hsa-miR-3187-3p, hsa-miR-3192-3p, hsa-miR-335-5p, hsa-miR-3620-3p, hsa-miR-3663-5p, hsa-miR-3714, hsa-miR-4433a-3p, hsa-miR-4433b-3p, hsa-miR-4435, hsa-miR-4635, hsa-miR-4681, hsa-miR-4701-5p, hsa-miR-4716-5p, hsa-miR-4722-5p, hsa-miR-4747-5p, hsa-miR-4755-3p, hsa-miR-4781-3p, hsa-miR-504-3p, hsa-miR-5196-5p, hsa-miR-548s, hsa-miR-588,
hsa-miR-605-3p, hsa-miR-606, hsa-miR-6131, hsa-miR-6132, hsa-miR-6722-3p, hsa-miR-6782-5p, hsa-miR-6808-5p, hsa-miR-6836-5p, hsa-miR-6865-3p, hsa-miR-6893-5p, hsa-miR-7158-3p, hsa-miR-92a-3p, hsa-miR-940
